Curated Gene Ontology annotations of one organism
Evidence codes: IDA direct assay

acetyl-CoA carboxylase activity (molecular function, GO:0003989)
- Q39478 (Acetyl-CoA carboxylase): enables, IDA PMID:16667268

Organism: Cyclotella cryptica
